Organism: Homo sapiens
Source: Alliance of Genome Resources disease annotations
Evidence codes: IAGP association of genotype and phenotype; IEA electronic annotation

Associated genes (3):
- POLG (DNA polymerase gamma, catalytic subunit): implicated via orthology, IEA based on PolG1 (Dme)
- POLG2 (DNA polymerase gamma 2, accessory subunit): implicated, IAGP | implicated via orthology, IEA based on PolG2 (Dme)
- TWNK (twinkle mtDNA helicase): implicated via orthology, IEA based on mtDNA-helicase (Dme)

Disease: autosomal dominant progressive external ophthalmoplegia with mitochondrial DNA deletions 4
A chronic progressive external ophthalmoplegia that has material basis in heterozygous mutation in the POLG2 gene on chromosome 17q23.3.
Identifier: DOID:0111525
Synonyms: PEOA4; progressive external ophthalmoplegia, autosomal dominant 4
Parent terms: is a autosomal dominant disease; is a chronic progressive external ophthalmoplegia
